Organism: Danio rerio
Source: FishEnrichr library GO Biological Process GeneRIF Predicted zscore
Set type: genes predicted for the term from their co-expression with genes already linked to it

Genes (49):
slc7a3a, ptpn6, apol1, gpr183a, mmp25b, rgs2, upk3b, arl6ip1, myb, abcc4, tfpi2, selp, cybb, haus3, wasb, cebp1, inpp5d, tlr3, optn, cfl1l, cebpa, mpx, hlx1, tnfrsf1a, ponzr1,
cbfb, gadd45aa, cd2ap, il6r, arrb2b, keap1a, tlr5b, spi1b, myd88, socs1a, elovl5, glrx2, ezra, dlx4b, dlx5a, scinlb, cxcr4b, tlr5a, slc30a10, ebf2, ahr2, cap1, fli1rs, nme2b.1

Set: regulation of reactive oxygen species biosynthetic process (GO:1903426)
